Organism: Danio rerio
Source: FishEnrichr library GO Biological Process 2018
Set type: genes annotated to a Gene Ontology biological process

Genes (14):
atp8b4, atp8a1, atp10a, atp10d, atp8a2, atp8b5a, atp8b3, atp9b, atp11c, atp10b, atp11a, atp8b2, atp8b1, si:dkey-211e20

Gene set: phospholipid translocation (GO:0045332)
